cyclic nucleotide catabolic process
Bos taurus, Gene Ontology annotations

The chemical reactions and pathways resulting in the breakdown of a cyclic nucleotide, a nucleotide in which the phosphate group is in diester linkage to two positions on the sugar residue.

Identifier: GO:0009214
Synonyms: cyclic nucleotide breakdown; cyclic nucleotide catabolism; cyclic nucleotide degradation
Parent terms: is a nucleotide catabolic process; is a cyclic nucleotide metabolic process
Child terms with annotated genes: cAMP catabolic process (4); cGMP catabolic process (3)
Aspect: biological process
Evidence codes: IEA electronic annotation

Genes annotated directly (1):
- CNP (2',3'-cyclic nucleotide 3' phosphodiesterase): involved in, IEA

Further genes annotated to more specific terms (7):
- PDE2A (phosphodiesterase 2A)
- PDE4A (phosphodiesterase 4A)
- PDE4C (phosphodiesterase 4C)
- PDE5A (phosphodiesterase 5A)
- PDE8A (phosphodiesterase 8A)
- PDE8B (phosphodiesterase 8B)
- PDE9A (phosphodiesterase 9A)
